positive regulation of phospholipid biosynthetic process
Homo sapiens, Harmonizome dataset GO Biological Process Annotations 2025

Any process that activates or increases the frequency, rate or extent of the chemical reactions and pathways resulting in the formation of phospholipids. (Gene Ontology, GO_0071073)

Link: http://amigo.geneontology.org/amigo/term/GO:0071073
Set type: biological process
Association: gene-biological process associations from curated gene annotations
Measurement: association by literature curation

Genes (8):
- HTR2C (5-hydroxytryptamine receptor 2C)
- HTR2B (5-hydroxytryptamine receptor 2B)
- ACSL3 (acyl-CoA synthetase long chain family member 3)
- XBP1 (X-box binding protein 1)
- CHORDC1 (cysteine and histidine rich domain containing 1)
- HTR2A (5-hydroxytryptamine receptor 2A)
- NR1H4 (nuclear receptor subfamily 1 group H member 4)
- FABP3 (fatty acid binding protein 3)
